Organism: Homo sapiens
Source: ChEA3 tissue library, endocrine glands
Content: genes co-expressed with the factor in samples of this tissue

Co-expressed genes (300):
SORBS2, CELSR2, SCUBE3, DIO2, CTNND1, WDR72, BMP8B, TSHR, BCL2, SLC26A4, FOXE1, RRBP1, CSGALNACT1, TG, FCGBP, NEBL, TMT1A, CTD-2182N23.1, KIAA1671, BMP7, GTF2I, ADD3, ITPR1, CRYBG3, ID4,
CD24, SLC20A2, LRP2, AKT2, MAGI1, USP54, SLC1A1, TPO, TRIM2, ZMAT4, ARHGAP6, STXBP5L, ELMO1, MYO5C, SASH1, PTPN21, IPCEF1, SPTLC3, HSD17B4, FAM167A, MATN2, LRRC2, OXCT2, FHDC1, CABIN1,
HLF, TRMT9B, SLC4A4, TNRC18, SMARCA2, HIRA, CMTM4, PLEKHH1, PAX8, SBF1, ZFYVE9, SNED1, BMP8A, ZNF250, HSP90B1, ASAH1, SORT1, PDIA3, RP11-529A4.4, CDON, GALNT18, POLI, SETBP1, AC009237.17, AC009238.7,
CCDC85A, GLIS3, GOLGB1, ARHGAP31, NFIA, NTRK2, IYD, LPCAT2, DEPTOR, RIOX2, GNA14, GOLGA8N, AC009237.11, MTCH1, ZFP62, SACK1F, RAPH1, ARHGEF5, LRP1B, SH3BGRL2, HECTD4, SLC5A3, PRDM11, NR3C2, LY75,
EPB41L4B, PARP8, GRHL2, CLN5, RALGAPA2, NT5C2, GTF3C1, AFF1, STARD13, APBB2, DOCK1, WWOX, C16orf89, KDM4B, PRAG1, LRP8, TMED10, ATOH8, TEX2, PFKFB2, AHCYL2, GLG1, TIMP3, FGFR2, PDE8B,
HYOU1, SYNE2, SSR1P1, ID1, CTAGE4, WSCD2, SPG11, BMPR1A, C2CD5, SPECC1L, TMEM178B, SMAD6, HOMER1, TNFRSF11B, SETX, PRKX, PRDM16, CHD6, GPX3, ARID1B, SLC39A11, OLFML2A, PBX1, RYR2, SPEN,
SMOC2, GLUL, PTPN4, ITSN2, PRKCQ, PTPN13, FGD6, OGDHL, MGAT1, OCLN, DPY19L2, PJA2, MTR, KIT, LIPG, ST3GAL1, ZNF804B, LRIG1, APMAP, MARF1, RBL2, MMP15, RAPGEF2, PIK3CB, DIO1,
FOCAD, RORC, AAK1, HEG1, PRR15L, TOM1L2, COL23A1, SLC5A8, CRY2, SORL1, CDH1, ADGRA3, VPS13D, TMEM50B, CCNI, AKAP1, ZMIZ1, CUX1, CWH43, FYCO1, CDH16, PLA2R1, MINDY4, ARHGEF34P, SLC25A15,
ST6GALNAC2, RP11-320P11.1, FRAS1, PATJ, IFT140, UTRN, ZBTB7C, PGF, AXIN2, BLTP1, TXNDC11, ATP8A1, MPPED2, LRIG3, CGNL1, SLC25A42, CDK13, SLC38A10, ZNF84, DCAF8, NDFIP1, KIAA1217, ATP8B1, EPHA3, DDX60,
TDRD5, SLA, MAGI3, TNS1, JADE1, FAM53B, FZD1, STOX2, SMAD9, KATNIP, FAAH, SLIT3, TEX47, RP11-403I13.10, FMOD, KDM1B, ACADL, NSD1, STK33, KLF13, SYNDIG1, ATRN, OGFOD3, CDH5, KCTD10,
MINDY1, OXCT2P1, GSE1, SNX1, LTBP2, KY, CAMK1D, PLXNA2, RP11-822E23.6, MAN1C1, SLC2A10, PDIK1L, OR2A13P, SETD3, IRS4, RNF38, ATP4B, UTP14C, SENP6, PTCH1, CROT, WFS1, FSCN2, PARM1, RREB1,
KLHL3, PHF3, SLC25A29, OCA2, KDR, TSHZ3, MBTPS1, CYBRD1, XBP1, RANBP2, ZNF740, ABLIM1, RNF144B, RP11-848G14.5, ANGPTL1, SLFN11, TMEM123, PNPO, COL4A4, IQGAP2, ISM1, COL14A1, RP11-528A10.2, TRIB1, DMXL1

Transcription factor: CREB3L2 (cAMP responsive element binding protein 3 like 2)
